Phenotype: utilization of carbon source: absent (glucose)
Species: Saccharomyces cerevisiae S288C
Database: Saccharomyces Genome Database phenotype annotations
Parent terms: is a utilization of carbon source: absent

Genes whose perturbation gives this phenotype (1):
- PLC1 (phosphatidylinositol phospholipase C): null, classical genetics PMID:8383328
